Organism: Homo sapiens
Source: MSigDB C2, Enrichment Map gene sets

Genes (20):
MAPK3, PLCG1, STAT5B, PIK3R1, THPO, PIK3CA, HRAS, FOS, RAF1, STAT3, PRKCB, SHC1, MPL, GRB2, MAP2K1, PRKCA, SOS1, STAT1, JUN, CSNK2A1

Pathway: BIOCARTA_TPO_PATHWAY
